HEY1 (hes related family bHLH transcription factor with YRPW motif 1)
Homo sapiens, ChEA3 tissue library, heart

Content: genes co-expressed with the factor in samples of this tissue

Co-expressed genes (300):
NTRK1, C1orf226, DPYSL5, SLC5A7, NETO1, WNT1, GATA6, AMER3, JAG1, IKZF4, PBX3, ARHGAP44, NOS1AP, TMEM88, KCNA1, ARSDP1, THPO, PLPPR4, LEF1, CDKN1B, SRSF2, TACR3, TBX5, CYB5D1, PIK3C2B,
TBX4, CTCF, CYP2T1P, GPR19, RPS3AP43, CCDC3, ARID1A, ZBTB39, SIAH3, CSRNP2, LAMA1, GLI3, RP11-62J1.3, RP11-501C14.7, NUCLEOLINP1, SRRM4, LRRC4, MAT2A, RP11-153M3.1, CBLN2, WBP11, AAAS, LYPD6, CTTNBP2, CSRP2,
AC008264.4, SRRM2, POLE, COLGALT2, SDK2, KMT2D, SEC61A2, MYOCD, USP42, ST8SIA2, BCL7A, FBXL14, NUP214, GDF11, EPHB2, STOX1, HIC2, LIX1, RFC5, RPS12P27, ZNF362, DCAKD, KANSL2, MVB12B, KDM6B,
PLAGL2, CIT, GNAS, SPDYE22P, AFF2, SLC6A2, DNAJC19P8, ZNF592, PHF12, CRKL, SP1, BMPER, SAP130, ZCCHC14, CTC-421K24.1, STK35, NKX3-1, PRIM1, TMEM14B, UNK, CPSF7, SPATA13, BCL2L11, BNIP3P27, ATP6V0A2,
MSI1, ARHGAP19-SLIT1, EWSR1, DUSP6, KLF1, EP400, ABCB11, BRPF3, DIDO1, SYT9, RP11-820K3.4, CASP2, RRM2, FAM193A, RUNX1T1, ZNRF3, SLC16A9, NXPH2, SENP1, SPATA46, PRPF38A, LRRTM1, SRSF3, TPM1, CHST11,
H2AZ1, RP11-175P13.3, RAI1, KCTD15, PATZ1, PCDH7, HNRNPUL1, ACTL8, CSNK2A2, SYT10, MEIS1, CDCA3, RP11-615I2.3, RPRD2, ACP4, RAD54L2, HIP1, CGNL1, BRAP, DRC2, RFC3, ALX1, BTF3L4, MEX3A, SLC30A3,
PHACTR4, CELF1, PRICKLE1, EPX, GAS2L1P2, P2RY6, GPR50, NR2C1, WDR20, FOLR1, ZSCAN25, RNF34, KHDRBS1, DCLRE1B, MAPK1IP1L, TMEM198B, CRLS1, TIPARP, DNMT3A, PSPC1, RBM12, DPY19L2P5, SFPQ, BCL9, U2AF1,
HNRNPH3, HMGA2, FAM89A, GNAL, RPS25, TSPAN18, TET3, H2AC16, NCCRP1, LSM14A, GINS1, RP1-145M24.1, LRRC55, EIF2B1, QRICH1, RP11-201O14.1, JTBP1, SRSF6, ANAPC7, TENT4A, FSHR, FOXJ2, VN1R81P, TAF4, SPSB4,
RBM28, LARP1, GATA4, CREBBP, IRS1, DBF4B, CBX5, MED17, NEMP1, NET1, RNFT2, BTBD18, HASPIN, YWHAE, UGT3A1, CEP72, HS3ST3B1, RNF38, DAB2IP, POM121, GGT3P, CAMSAP1, PAQR8, POLR2D, HEATR6,
E2F8, NOL9, TYMS, ZNF732, NCOA6, TMEM69, SRSF7, FAM234B, STAU1, MTND2P40, GLI2, NLGN3, CCDC97, MACROH2A2, SCML2, CCNJ, DADB-127H9.10, WIPF3, GPR20, TBL1Y, CDC25A, KLF3P1, DGCR8, PRPF8, GGA2,
DDX11, SCMH1, INSRR, AMHR2, NUP153, RAB2B, AL365181.1, RPP30, SMC1A, USP7, MED12, RAD51AP1, HTT, POGK, RIBC2, ESPL1, SRSF5, HUNK, NCOA5, RPS3AP34, ZNF385A, SLC7A6OS, PPP1R10, NUP155, GNAZ,
PPP1CC, RP11-694I15.7, MATCAP1, POM121C, TTI1, PDSS1, CFAP298, FGFR3, AL590762.6, IBA57, RBM23, PLPPR5, ATXN2, ZNF92, TTC28, CCND2, MFHAS1, SDK1, CACNA1F, MGME1, KDM6A, KLHL23, DUSP12, MT-CO1, RPS13
